XBP1 (Xbp1p)
Saccharomyces cerevisiae, TFLink, small- and large-scale evidence

Targets (1288):
COS8, CPS1, COS111, NUP57, MSF1, KSH1, HSP30, MNL1, COS3, NDT80, OSW1, CAX4, HXT12, LYS9, HPT1, DED1, DOT5, YCK2, TDH1, MDH1, YSC83, SPO11, HIM1, TCM62, PUN1,
LEU5, RSC3, HSL1, NMA1, PTR3, CIT3, HIS4, ORC6, JLP1, AGA2, SIM1, COX4, PHO5, PAP1, FIT2, SEC14, SRP21, ATH1, FMP41, ADD37, SEC31, ALD2, DIF1, THI73, MSB1,
KOG1, FTR1, ACO1, SNO3, SIT4, SKO1, WSC3, IBA57, DBF2, RNR2, FPK1, BUD8, PCP1, GAL4, ERG26, SPR28, MUS81, MRH1, SPC25, HSP33, GAL11, RCR1, TOS6, MDL1, PEP1,
FMP46, DNF2, RAD2, PHO8, ART5, SPO16, IME1, ALF1, IRC4, TIP20, EGT2, RPL20A, CDC10, KDX1, HXT6, SNO1, OLE1, OGG1, STP3, AIM20, BIO3, ATG15, CNN1, NDD1, LSC2,
MMT1, IMA3, YSP2, TIM50, MET6, SRL3, EBP2, CTT1, RIO1, SRP1, RBD2, FBP1, PDR15, ROT1, SEC7, CTF3, CHS2, GPI16, CRP1, MEP1, BAT2, RPO31, RPI1, SUN4, PGA3,
CAR2, MFA2, SRO9, MF(ALPHA)1, JSN1, FOX2, SRY1, TIR1, CWP2, IRC8, ADK2, CPR5, RDH54, ACE2, SAP4, REG2, TEP1, PAN6, GRX6, ENO1, COX8, PRM10, CCZ1, PTK1, FMP48,
MRX3, COR1, SNZ1, EPT1, SKG3, RPL20B, KRE9, PMT2, MPD1, HOF1, BCY1, HOM6, UBI4, LSM5, ADH7, YHP1, HXT1, AIM33, ADH6, SAP185, SPO73, YRF1-7, HRD1, SAP1, LTP1,
ANB1, RME1, AGP2, STP4, PDC1, HOM2, DML1, SIP5, PCK1, CMR1, RPS4A, SSO2, SUR7, STE4, RNA1, TRM13, PCL2, LIP5, RPL42A, IMA1, SBP1, OM45, THI11, MRPL33, DIG1,
SEO1, LGE1, MRPL8, RTT106, PHO90, DAL80, TUB4, CBF1, COB, YRF1-1, IMD4, PUB1, MAD2, RAX2, SPS100, MSR1, BIM1, PCL9, ACA1, ATG9, YPS5, SQS1, BFR1, MRPL51, NCE103,
RNR4, WSC4, ECM22, ARI1, CCA1, YHM2, SFC1, PET8, ARO7, CWP1, THI12, CLB4, TAL1, DAL1, HTB2, RFX1, RFA2, DPS1, ECM3, SPT4, GRS2, MNT3, EDS1, PDE1, NCA3,
PFK27, RRT15, SED1, ERG5, OAC1, ECI1, SNZ3, IXR1, FKS3, RPL29, MFG1, CUR1, BNA5, GPG1, SKI3, MSW1, SPG4, SMP1, COS5, SNT2, OPT2, FEN2, KTR7, UGA2, MCD4,
PUT1, ENA1, RAD18, YTA12, SDH3, SKG1, OM14, DIT2, SUE1, HIS2, CRG1, FCY22, SAM1, FIR1, LSM1, PAN5, YMC1, HXT9, TPI1, GEP3, FUS3, MNT4, POS5, ADE17, SMC2,
DFM1, NDE2, SSB1, HHO1, MGA1, IML2, NGL3, JIP4, BAG7, CRF1, MTL1, AAC3, MTG2, RCK2, SDS24, TDA4, RDS3, EMC6, HEM12, STE6, YPT11, BNA2, YGP1, ATG5, FLC3,
TOS1, ERG4, ZRC1, CDC48, CDC3, DDR2, ARO1, PRM15, STL1, ECM1, YRF1-3, AQR1, DFR1, CBS1, HXK1, GDH3, POX1, PAU23, FAR1, GLR1, BIO2, ALR2, TFB2, LSC1, COX2,
MSH6, ENA2, RAD61, PPH21, SPC1, SNU71, GMH1, AFR1, CTF8, SCS3, IMA2, NIT1, TDA1, EMP47, ERD2, TRR1, ATG18, ULI1, RCM1, DOG1, KAE1, WHI2, POT1, FET3, CDC39,
MCM5, ARO8, PIN3, PGS1, AFT2, RTC3, PRE7, MEH1, PDR5, DCD1, FLO5, HBN1, PET130, YCK1, SCP160, PET9, SHM2, VAN1, EST3, DCS2, PUT4, COS4, YME1, BNA6, PGM2,
UPS2, ERG6, REE1, VPS71, SBH1, VID24, YIP5, CLD1, TSC10, ISU2, MFA1, GSM1, SSE1, ATG23, PHS1, PRE1, NPR1, FIN1, APC1, ELP6, ISD11, APT2, HSP12, KTR3, REX4,
SNF7, CTP1, OYE3, PHM6, HXT16, RPA135, MRPL24, CMK2, HSP31, PRM4, MMR1, RRP9, PDC5, ECM13, VPS54, FAA1, LSM7, GIM4, NET1, ATP1, SPE1, OPY1, BDF2, TVP15, PUP3,
XKS1, SMI1, TDH2, FIT3, CDA2, KAR5, REC114, CRC1, THP3, PMA2, LOT5, STE2, THR1, SMC1, HPR1, RIM11, SWI4, SED4, GRS1, ASH1, SPL2, SOL3, ECM25, IRC18, ENT2,
THI13, PRS4, KIN3, SSE2, LYS1, PHM7, GCY1, ECM38, HSP60, MLS1, HO, CIR1, WHI3, APE1, IRC15, UFD2, AGP3, DCN1, MIR1, GTT2, SAH1, EMC5, ZTA1, FLX1, YIG1,
YRF1-6, QDR3, YPK2, SPI1, SSP1, PMA1, MUP3, SOL1, PIR3, DAS1, ERO1, RRP45, GFA1, CCW12, ERG9, ADI1, SDL1, BLM10, IPI1, CYS3, YEA6, KGD2, MRPL44, TRA1, HSP42,
RSC30, SED5, NRP1, MSB2, PHO3, MDY2, PRP42, PYC2, MOG1, BLS1, AFG3, RTP1, TAF14, EXG2, RRG8, DLD3, NAB6, YRO2, MRC1, CUE4, AIM26, RIT1, ERG3, ATG31, TIP1,
TKL1, DOS2, TIS11, RIM21, SUM1, MER1, GSC2, KIP1, ABP140, HXT17, QCR10, EXG1, OST5, GIN4, NTE1, MCH4, CSE2, MDM1, TUB1, RCE1, STB1, NDE1, CMC4, HAP3, SGA1,
EHT1, SCW4, RGD1, AAP1, ERV2, ALG7, SCJ1, SCW11, ECM33, MAL13, ASK10, PAM18, IMD2, ELO1, GIC1, EIS1, SNC1, ABF2, SLX4, NMA2, YGK3, HDA1, YAT1, ARG7, FLC2,
LCL2, TCA17, STV1, CDA1, PAL1, MRP7, AVO1, COX1, SUL1, RET3, BOP3, VRG4, SIT1, YEN1, UBP11, RMD5, DOA1, SRV2, SOL4, ODC1, QCR2, HSP32, RPT4, AGX1, MDJ2,
RRP14, TOS4, SHE1, AAT2, SNF12, MCP1, MNN4, IES1, PRP45, MRPS18, LHS1, PUS2, CLP1, BNI4, RPP1A, DSE4, MIC60, FSH1, SIL1, ATP2, APC5, LOT6, MIX14, AGP1, FES1,
RPS21B, CRH1, TSC11, ADY2, HXT11, SRN2, ASN1, CHS1, TRE1, RPL37A, CIS3, AIM19, PDR11, LRG1, EUC1, AIM17, ATP4, ABP1, TOS8, RPS5, SKM1, CLA4, COQ2, MED6, ATP17,
VTH1, URA10, ADK1, MET14, PEX18, KGD1, GIP2, YOP1, DDR48, ATP20, IRC24, GRE3, PHD1, SPE2, IDP2, GUP2, TMC1, FIG1, MPH2, AVT6, YIA6, PET494, CUS1, SPT7, CST6,
SDH4, ADE12, TSA2, CCW14, NRM1, COX7, HXT3, HSP150, SWC5, SHE10, RPL42B, RCY1, CYC2, MRS3, EEB1, CAT8, GAT1, SAC3, ENO2, IRC21, URA6, MST1, DSE2, RPN10, CLN3,
ICL1, RPP2A, HKR1, IES6, ADO1, RPS2, TVP38, GSY2, PFA4, HFD1, SEC26, ECM30, PIF1, CPA1, ENA5, LPD1, CRN1, RNH203, RAD23, INH1, CIT2, PGU1, SRB8, IRR1, SOR1,
SNZ2, GYP7, HNM1, DAN1, PPT2, PDH1, CDC15, FET4, VMA9, FZF1, FRT1, CDC5, DDC1, MEI4, YRF1-2, SPS4, CYB2, RDI1, IDH1, MCH2, BBP1, PIR1, IKS1, ANS1, VPS36,
PMT3, BMH2, IDH2, ADH3, CUE2, TSR4, SSA2, YLH47, SWC7, GIC2, HTA2, CTR1, CAN1, LEU4, TRP2, NRG2, YHB1, MCA1, IMD1, RGI2, CYK3, GAL3, FBA1, CEF1, ICS3,
RAX1, COS6, ERG25, PDR12, TMT1, MEP2, CIN5, BDP1, GPH1, YRF1-4, DIP5, YPS6, SUV3, JID1, ECM27, QCR8, CLB2, LDB17, PAU11, FLC1, GPP2, GCR1, RPC11, GAC1, GYL1,
CKI1, NUP192, YSF3, SNF11, PMU1, ARG5, ALG3, IPL1, TEA1, RTC4, MCD1, VAM3, ATP3, YAP1801, ATP11, TCB2, SEC59, ELO2, WTM2, RIB7, BNA3, SNF5, HUA1, VTC3, FBP26,
YPT32, ERG11, UGA3, GOR1, BIO4, FUS1, LDB18, HAC1, PEX11, NAF1, PKH2, UIP3, PRC1, SHH3, DTD1, DLD2, MCM3, IZH2, HEF3, MYO4, PIS1, MRPL17, OCA5, PNP1, VOA1,
DAN4, MIG1, SAE2, ATC1, PKH3, CWH43, TYR1, GPX2, BOL1, BTN2, PGC1, PMT1, YPT53, PRY3, BUL1, TPK1, TMA17, WSC2, GAS3, RPL18B, SHR5, QDR2, HSP26, YTM1, EMP46,
KAR2, THS1, ATO3, GPB1, YRM1, HAM1, SOP4, EDC2, SST2, NRG1, AIM6, UBC7, VTH2, FMP23, SNT1, PSF1, ACC1, ORT1, ATG7, SCW10, THI4, ATP6, ALD5, HRT1, SAM4,
YEH1, BGL2, VPS72, CET1, KTR2, PIN2, SWI5, ADH2, AAD6, YPP1, COS7, ATP10, PXA1, RRM3, RRI1, HXT5, GDB1, SCO2, AFT1, MAL32, FAA4, ERG1, YRF1-5, AFG1, ASG7,
PET122, TY2B-DR1, MAL12, MUM2, GCD2, MLF3, NMD4, GRE2, ZDS1, SOR2, TIP41, SHC1, UTR2, RCK1, MST27, ADE5, DOG2, NFU1, URK1, NPT1, FAD1, UPS3, ECM2, SIA1, STD1,
DEF1, SRL1, ARG1, ABM1, RSR1, CDC21, COX6, PRY1, MPT5, RNR1, PDC6, SNO4, SWE1, COX3, UGP1, SRM1, FIS1, CHS3, CIN2, GPA2, KAR3, BSC6, HMS2, MEF2, BOP2,
RLM1, ARO10, GGC1, SGM1, ABF1, BUD4, HXT2, GPP1, PRM5, RNP1, PMP2, PAU14, PRE6, GPI18, RPS11B, REH1, YPS1, GAP1, PRP39, PDS5, RKM4, STE5, ISF1, COX14, GAT3,
NCP1, GAS5, CTS1, ATP8, GRH1, OYE2, YJU2, OSM1, CYC1, OLA1, KNS1, LYS12, SRB5, TUB2, RFS1, PSK2, FMS1, SYP1, PCL7, COX5A, SDS3, PMT5, YPC1, PRY2, ROX1,
FAP7, PST1, AAD3, GPM1, WHI4, SYC1, BAR1, PEX21, STU2, CTA1, MIG3, TDA8, BCH1, SGE1, PRE8, UAF30, TNA1, PUG1, SSK22, EFM4, SLZ1, NAB3, MET10, RRG7, ICY1,
INO1, OST2, ERG28, NKP1, FRQ1, CEM1, ATP5, MPC54, NTG1, NGR1, RPL18A, MSS11, GNA1, ALD3, MVD1, ATP14, ADE1, BIT61, PHO81, SFG1, SML1, DCV1, SWI6, UGA4, AGC1,
CHC1, AAD16, MSG5, KIN4, DIA1, PXL1, PGK1, SCD5, GAS1, RPN2, FDH1, ECM29, SNA4, HAL5, PSA1, SSY1, RAD34, MPC2, SSN8, SFB3, MAC1, SRT1, RPL39, CHO2, ALD4,
BLI1, DBR1, TAN1, ASE1, NSG2, CDC45, LSB1, KIP2, FMP16, ZPS1, SSD1, IMA4, DSE1, FUM1, ACH1, HTB1, ALK1, AXL2, HHT1, HSP104, ATG1, ECM18, SRX1, ARO9, RTG1,
SLH1, VPS55, MLP2, ARK1, FMT1, COX15, YPS3, JEM1, ATF1, COS1, BCD1, NKP2, RPL31B, CLN1, SLM1, IMP4, TGL1, PAH1, GPT2, MAL31, STT3, ATG22, OSW7, AGA1, CSI2,
RNH1, KCC4, FKS1, FRE5, DPM1, BET4, GCG1, CBP3, AAH1, CLN2, COX5B, GPM3, CHS6, RCO1, EMI2, HXT14, PCL1, TUB3, PHR1, TAD2, PRM8, CIT1, FMP40, HHF1, BUD3,
PCL5, PRE10, GPM2, VAC17, NPL3, PYC1, MRF1, ALK2, STB2, MNN1, RPL35A, POB3, STE23, SPC98, RRI2, DPB2, REX3, RNR3, RAD16, HIF1, PMP1, BIK1, MRX7, YAE1, PRM7,
SSA1, PTH1, BUD17, HOR7, BFA1, PTC7, UTH1, DIT1, FIG2, PSD1, HPF1, CTF13, YRR1, MIC10, ICT1, TEM1, PRI1, COS2, SWI1, SNF8, YAP7, SAF1, IZH3, ACS2, GRX7,
YMD8, REC8, HOG1, OTU2, MID2, SPT2, NDJ1, TPO2, RPS26B, XBP1, FCY2, OSW2, DYS1, PKR1, DMC1, SUC2, FMP30, SMF2, CAT2, HXT7, AIM34, SDH1, TIR3, ATG41, DUG1,
HTD2, CDC27, STE12, SAC6, SUR2, APL5, THI5, PAM1, YAP1802, EAF5, CSR2, FLO11, BAP3
